positive regulation of alpha-beta T cell proliferation
Mus musculus, Gene Ontology annotations

Any process that activates or increases the frequency, rate or extent of alpha-beta T cell proliferation.

Identifier: GO:0046641
Synonyms: positive regulation of alpha-beta T lymphocyte proliferation; positive regulation of alpha-beta T-cell proliferation; positive regulation of alpha-beta T-lymphocyte proliferation; up regulation of alpha-beta T cell proliferation; up-regulation of alpha-beta T cell proliferation; upregulation of alpha-beta T cell proliferation
Parent terms: is a positive regulation of T cell proliferation; is a positive regulation of alpha-beta T cell activation; is a regulation of alpha-beta T cell proliferation
Regulates: positively regulates alpha-beta T cell proliferation
Child terms with annotated genes: positive regulation of NK T cell proliferation (9); positive regulation of CD4-positive, alpha-beta T cell proliferation (6); positive regulation of CD8-positive, alpha-beta T cell proliferation (3)
Aspect: biological process
Evidence codes: IDA direct assay; IEA electronic annotation; IGI genetic interaction; IMP mutant phenotype

Genes annotated directly (11):
- Cd80 (CD80 antigen): acts upstream of or within, IDA PMID:1385153
- Zap70 (zeta-chain (TCR) associated protein kinase): acts upstream of or within, IGI with Syk PMID:9275205 | involved in, IEA
- Syk (spleen tyrosine kinase): acts upstream of or within, IGI with Zap70 PMID:9275205 | involved in, IEA
- Tnfsf4 (tumor necrosis factor (ligand) superfamily, member 4): involved in, IMP PMID:16670306
- Blm (Bloom syndrome, RecQ like helicase): acts upstream of or within, IMP (positively regulates alpha-beta T cell proliferation) PMID:17210642
- Cd3e (CD3 antigen, epsilon polypeptide): acts upstream of or within, IDA (positively regulates alpha-beta T cell proliferation) PMID:11894097; IDA (positively regulates alpha-beta T cell proliferation) PMID:14973438; IDA (positively regulates alpha-beta T cell proliferation) PMID:8125140
- Ptprc (protein tyrosine phosphatase receptor type C): acts upstream of or within, IMP (positively regulates alpha-beta T cell proliferation) PMID:7751624
- Cd24a (CD24a antigen): acts upstream of or within, IDA PMID:1346270; IMP PMID:1385153; IMP (positively regulates alpha-beta T cell proliferation) PMID:15314074; IMP PMID:7908303; 3 more
- Ripk2 (receptor (TNFRSF)-interacting serine-threonine kinase 2): acts upstream of or within, IMP (positively regulates alpha-beta T cell proliferation) PMID:11894097; IMP (positively regulates alpha-beta T cell proliferation) PMID:11894098
- Cd28 (CD28 antigen): acts upstream of or within, IDA (positively regulates alpha-beta T cell proliferation) PMID:14973438; IDA (positively regulates alpha-beta T cell proliferation) PMID:8125140; IDA (positively regulates alpha-beta T cell proliferation) PMID:9368605; IMP (positively regulates alpha-beta T cell proliferation) PMID:9368605
- Ccr2 (C-C motif chemokine receptor 2): involved in, IMP PMID:14662900

Further genes annotated to more specific terms (17):
- Ptpn22 (protein tyrosine phosphatase, non-receptor type 22 (lymphoid))
- Tgfbr2 (transforming growth factor, beta receptor II)
- Il12b (interleukin 12b)
- Rasal3 (RAS protein activator like 3)
- Il12a (interleukin 12a)
- Cd55 (CD55 molecule, decay accelerating factor for complement)
- Tyk2 (tyrosine kinase 2)
- Cd244a (CD244 molecule A)
- Cd55b (CD55 molecule, decay accelerating factor for complement B)
- Il12rb2 (interleukin 12 receptor, beta 2)
- Xcl1 (chemokine (C motif) ligand 1)
- Il18 (interleukin 18)
- Il12rb1 (interleukin 12 receptor, beta 1)
- Jak2 (Janus kinase 2)
- Irgm1 (immunity-related GTPase family M member 1)
- Il23a (interleukin 23, alpha subunit p19)
- Cd81 (CD81 antigen)
